positive regulation of CD24 production (GO:2000560)
Mus musculus, miEAA, GO Annotations indirect mature

microRNAs (4):
mmu-miR-466i-5p mmu-miR-466d-5p mmu-miR-466k mmu-miR-466l-5p
